Lethargy
Homo sapiens, Harmonizome dataset CTD Gene-Disease Associations

A state of disinterestedness, listlessness, and indifference, resulting in difficulty performing simple tasks or concentrating. (Human Phenotype Ontology, HP_0001254)

Link: http://ctdbase.org/detail.go?type=disease&acc=MESH:D053609
Set type: disease
Association: gene-disease associations by manual literature curation
Measurement: association by literature curation

Genes (349):
ABAT IL1B TNF CAT CYP3A4 CASP3 ABCB1 FOS SLC22A2 CXCL8 IL6 IFNG IL10 MAPK3 MAPK1 PRL BDNF NOS2 BAX BCL2 FGF2 MPO JUN CCL2 FAS
CYP2D6 VEGFA NR3C1 TP53 TAC1 CTSL DRD2 CYP2C19 CLU HMOX1 CYP2C9 ALDH1A1 RELA REN CYP2E1 EGR1 NFKB1 DDIT3 GSTP1 ICAM1 GABRA1 IL2 NPY IGF1 CDKN1B
TGFB1 SLC22A7 CCND1 CTNNB1 GFAP PARP1 OPRK1 CRH MYC NFKBIA PTGS2 NGF AKT1 CNR1 ABCC3 CDKN1A INS DUSP1 GSK3B NOS1 CCL3 AGT GNAI2 CASP9 VCAM1
OPRM1 GSTM1 SLC22A1 CASP8 IL1A RGS4 CTSD CALM2 BCL2L1 HSPA1A TNFSF10 IL13 ABCC4 CYP1A2 FOSL2 PENK GSTA2 IL4 HSPA5 GSTM2 BCL2L11 ATF3 MAPK14 UGT1A1 PPP1R15A
JUNB PLAT DRD1 GPX1 ABCC1 GAD1 CYP1A1 GABRG2 CTSB MGMT UGT1A6 MDM2 CD44 ABCG2 HMGCS2 FOSB GNAS OPRD1 NR1I2 PPP3CA CYP2C8 FDFT1 AVP LHB CXCL10
CP CES2 TKT ASL ANXA4 SOD2 NR4A1 ACHE GRIN1 ABCC2 GLUL PRKCE RB1 ABCA1 ENPEP CCNL1 MMP9 IL12B EPHX2 TNFRSF1A CALCA PTK2B GSTT1 SIGMAR1 INHBE
TGFBR1 FABP1 FSHB SERPINE1 HTR2C CYP3A5 HSPA8 SLC22A3 KRT8 CSF3 GAP43 TOP2A IL18 CCL5 POMC SOD1 ATP1A1 CYP19A1 GRIK5 S100A4 NUPR1 PDE4B SREBF1 CREM TIMP1
IL12A HMGCS1 UGT1A8 ID2 NRP1 CD47 CDK4 GRIN2A POLR1B CDH1 GADD45A NOS3 NFE2L2 POR OXT PRLR TNFRSF10B BMP4 SLC22A6 IL1R1 MAPK8 F2 KLF6 SLC6A12 LBP
PER1 EFNA2 SELL HSPD1 SST GABRA4 HSD11B1 BNIP3 ARHGEF7 SDC4 EFNA1 CASP6 GABRB2 PDIA4 SRC STAT3 BBC3 MAP3K1 HERPUD1 NTF3 CREB1 ST13 TFAP2A SDS ANXA5
UGDH ABCC5 SLC20A1 TEX261 EDN1 EZR PPP1R1B CFLAR SULT1A1 OTC RRM2 CDK5 GRN CXCL1 ECH1 MARCKS VIM BAG3 CX3CL1 DNAJC15 EDNRB ILK SHMT1 PGRMC1 SLC23A2
HSD17B4 PDPK1 BRCA1 BAK1 MCL1 MAPRE3 KCNH2 XIAP SGK1 TPD52 TRHR ADCY8 PLCL1 PRPF38B SLC22A5 UNG STAR THRSP ERBB2 GAD2 CBLL1 CKB GSTM3 P4HA1 TH
ADORA2A AKR7A3 EFNA5 HSPB1 CAMK2D ATM DRD3 GUCY1B1 GNB1 ALB SCARB1 ACIN1 ITPR1 MSMO1 SLC10A1 GRM5 DPYD BID EIF2AK3 EIF2S1 GRIN2C HSP90AA1 CSNK2A1 UQCR11 CYP2B6
MVP FMO1 HTRA1 GRIN2B PRKCD FGFR1 SLC17A7 MMP14 CASP1 CYCS GRIA3 NUCLEOLIN NR4A2 RELN SLC22A8 HOMER1 IFNGR1 EPHX1 THNSL2 HSPA1L GABRB3 CDK2 PPP1R12A APP ABCB4
PCNA TYMS CRTC3 ECHS1 EIF5A GRIK2 CSF2 FN1 EGR2 ADORA1 YWHAE IGFBP3 G6PC1 REL CYP3A7 PIK3C2A ARHGAP5 JUND EGR3 PPARD YWHAZ CD81 SYP TGIF1
